negative regulation of meiotic cell cycle (GO:0051447)
Caenorhabditis elegans, WormEnrichr library Coexpression Predicted GO Biological Process 2018

Set type: genes predicted for the term from their co-expression with genes already linked to it

Genes (200):
abi-1, acly-2, aka-1, ani-2, apx-1, ari-1.4, atx-3, C01F1.6, C04B4.2, C17G10.1, C36A4.4, cdc-25.1, cdc-48.1, cdt-2, cec-10, ced-3, cept-2, cgh-1, chin-1, chl-1, clk-2, cpar-1, cpb-1, cpb-3, cpg-1,
cpg-2, ctns-1, cyb-2.1, cyb-2.2, cye-1, cyld-1, cyp-31A2, cyp-31A3, czw-1, dab-1, daf-18, dagl-2, daz-1, dhhc-6, dna-2, dro-1, drp-1, ect-2, edc-3, efa-6, egg-4, egg-5, eif-2A, elli-1, erl-1,
exo-3, F25G6.9, F26F2.7, F52B5.2, fem-2, fem-3, fsn-1, gfat-1, gfat-2, gla-3, gld-1, gld-3, gld-4, glh-2, glp-1, gon-14, gpd-1, gpd-4, him-3, him-6, hmg-12, hop-1, hpo-9, hrde-1, hrpk-1,
hxk-1, ife-3, ifet-1, ikke-1, ima-1, ima-2, ints-2, inx-14, inx-22, K04C1.5, K12D12.5, kars-1, kca-1, kin-4, lem-3, let-99, lin-36, lin-41, lin-45, lst-4, M04F3.5, marc-3, meg-1, meg-2, meg-3,
meg-4, mei-2, mes-1, mex-1, mex-5, mex-6, mre-11, mrp-4, mrp-7, msh-6, mut-7, nasp-2, natc-1, nfx-1, nish-1, nmy-2, nos-1, nos-3, npp-14, npp-7, npp-9, ntl-2.2, num-1, oma-2, ooc-3,
orc-1, par-3, pgap-1, pgm-3, pie-1, plin-1, plk-1, plk-2, pold-1, pos-1, prg-1, ptr-2, puf-3, puf-5, puf-6, puf-8, pup-2, pygl-1, ran-3, rbg-3, rcor-1, rde-3, rga-3, rme-2, rml-1,
rnp-8, rpn-1, rpn-2, rpn-5, rpt-1, rtel-1, samp-1, sart-3, sel-5, sep-1, sip-1, slfl-5, snpc-1.2, spe-39, spn-4, sqv-1, sqv-2, sqv-5, sqv-7, srdf-3, srgp-1, such-1, sun-1, swah-1, szy-4,
T05H10.1, T09F3.2, T12C9.7, tbc-2, tbcd-1, tdc-1, uba-1, ufd-3, usip-1, usp28, vacl-14, vha-7, vps-35, wago-4, wee-1.3, wip-1, wrn-1, xpf-1, Y57A10A.31, zif-1, zipt-7.1, ZK973.1, zwl-1, zyg-11, zyg-9
